Solute carrier family 14 (SLC14)
Homo sapiens, HGNC gene groups

References: PMID:23506873.

Identifier: HGNC group 2166
Parent terms: subgroup of Solute carrier families (SLC)

Members (2):
- SLC14A1 (solute carrier family 14 member 1 (Kidd blood group))
- SLC14A2 (solute carrier family 14 member 2)
